GO term: negative regulation of chemokine-mediated signaling pathway
Species: Sus scrofa
Database: Gene Ontology annotations
Description: Any process that decreases the rate, frequency or extent of a chemokine-mediated signaling pathway.
Identifier: GO:0070100
Synonyms: negative regulation of chemokine-mediated signalling pathway
Parent terms: is a negative regulation of cytokine-mediated signaling pathway; is a negative regulation of G protein-coupled receptor signaling pathway; is a regulation of chemokine-mediated signaling pathway
Regulates: negatively regulates chemokine-mediated signaling pathway
Aspect: biological process
Evidence codes: IEA electronic annotation

Genes annotated directly: involved in, IEA (6):
PADI2, SLIT2, ROBO1, SLIT3, SH2B3, ACKR5
